Organism: Rattus norvegicus
Source: Gene Ontology annotations
Aspect: biological process
Evidence codes: IEA electronic annotation; ISO sequence orthology

Genes annotated directly (2):
- Fgfr3 (fibroblast growth factor receptor 3): acts upstream of or within, ISO
- Mfap4 (microfibril associated protein 4): involved in, IEA; ISO

Further genes annotated to more specific terms (74):
- Acvr1b (activin A receptor type 1B)
- Adora2b (adenosine A2B receptor)
- Ager (advanced glycosylation end product-specific receptor)
- Arrb2 (arrestin, beta 2)
- Bmp4 (bone morphogenetic protein 4)
- Cbx8 (chromobox 8)
- Ccl2 (C-C motif chemokine ligand 2)
- Ccn2 (cellular communication network factor 2)
- Ciita (class II, major histocompatibility complex, transactivator)
- Creb3l1 (cAMP responsive element binding protein 3-like 1)
- Cst3 (cystatin C)
- Cygb (cytoglobin)
- Cyp2j4 (cytochrome P450, family 2, subfamily j, polypeptide 4)
- Cyp7a1 (cytochrome P450 family 7 subfamily A member 1)
- Ddr2 (discoidin domain receptor tyrosine kinase 2)
- Dicer1 (dicer 1 ribonuclease III)
- Emilin1 (elastin microfibril interfacer 1)
- Eng (endoglin)
- Errfi1 (ERBB receptor feedback inhibitor 1)
- F2 (coagulation factor II, thrombin)
- F2r (coagulation factor II (thrombin) receptor)
- Fap (fibroblast activation protein, alpha)
- Fn1 (fibronectin 1)
- Gli2 (GLI family zinc finger 2)
- Got1 (glutamic-oxaloacetic transaminase 1)
- Idua (alpha-L-iduronidase)
- Ihh (Indian hedgehog signaling molecule)
- Il10 (interleukin 10)
- Il10ra (interleukin 10 receptor subunit alpha)
- Il18 (interleukin 18)
- Il6 (interleukin 6)
- Il6r (interleukin 6 receptor)
- Inhba (inhibin subunit beta A)
- Itga2 (integrin subunit alpha 2)
- Itgb1 (integrin subunit beta 1)
- Klf15 (KLF transcription factor 15)
- Larp6 (La ribonucleoprotein 6, translational regulator)
- Ltbp1 (latent transforming growth factor beta binding protein 1)
- Mir149 (microRNA 149)
- Mir21 (microRNA 21)
- Mir218-1 (microRNA 218-1)
- Mir218-2 (microRNA 218-2)
- Mir29a (microRNA 29a)
- Mir29b-3 (microRNA mir-29b-3)
- Mir29b1 (microRNA 29b-1)
- Mir29b2 (microRNA 29b-2)
- Mir499a (microRNA 499a)
- Mkx (mohawk homeobox)
- Mrtfa (myocardin related transcription factor A)
- Myb (MYB proto-oncogene, transcription factor)
- Notch1 (notch receptor 1)
- Nppc (natriuretic peptide C)
- Nr1h4 (nuclear receptor subfamily 1, group H, member 4)
- Pdgfb (platelet derived growth factor subunit B)
- Pdgfrb (platelet derived growth factor receptor beta)
- Ppard (peroxisome proliferator-activated receptor delta)
- Pparg (peroxisome proliferator-activated receptor gamma)
- Prdx5 (peroxiredoxin 5)
- Rap1a (RAP1A, member of RAS oncogene family)
- Rapgef3 (Rap guanine nucleotide exchange factor 3)
- Rgcc (regulator of cell cycle)
- Scx (scleraxis bHLH transcription factor)
- Serpinb7 (serpin family B member 7)
- Serpine1 (serpin family E member 1)
- Serpinf2 (serpin family F member 2)
- Suco (SUN domain containing ossification factor)
- Tgfb1 (transforming growth factor, beta 1)
- Tgfb3 (transforming growth factor, beta 3)
- Tnfrsf12a (TNF receptor superfamily member 12A)
- Ucn (urocortin)
- Uts2 (urotensin 2)
- Vim (vimentin)
- Vsir (V-set immunoregulatory receptor)
- Wnt4 (Wnt family member 4)

GO term: regulation of collagen metabolic process
Any process that modulates the frequency, rate or extent of the chemical reactions and pathways resulting in the metabolism of collagen, any of a group of fibrous proteins of very high tensile strength that form the main component of connective tissue in animals.
Identifier: GO:0010712
Synonyms: regulation of collagen metabolism
Parent terms: is a regulation of metabolic process
Regulates: regulates collagen metabolic process
Child terms with annotated genes: regulation of collagen catabolic process (5); negative regulation of collagen metabolic process (30); positive regulation of collagen metabolic process (42); regulation of collagen biosynthetic process (69)
